Organism: Homo sapiens
Source: Enrichr
Each entry lists genes mapped to variants associated with a trait.

## SERUM OMEGA-6 TO OMEGA-3 POLYUNSATURATED FATTY ACID RATIO IN METABOLIC SYNDROME
Genes: ASPH, NRG3, FADS1, DSPP, CFAP61

## GUT MICROBIOTA RELATIVE ABUNDANCE (UNCLASSIFIED GENUS, FAMILY LACHNOSPIRACEAE)
Genes: LSR, TMEM154, TEK, TBC1D1, IL19

## ATTENTION DEFICIT HYPERACTIVITY DISORDER (HYPERACTIVITY-IMPULSIVITY SYMPTOMS)
Genes: ERC1, TBL1XR1, FGFR2, ANO4, MLIP

## DRUG-INDUCED STEVENS-JOHNSON SYNDROME OR TOXIC EPIDERMAL NECROLYSIS (SJS/TEN)
Genes: RPA3, MUC21, ADAM22, MAFB, SLC22A23, POU5F1, PSORS1C1

## ACUTE URTICARIA AND ANGIOEDEMA (NON-STEROIDAL ANTI-INFLAMMATORY DRUG-INDUCED)
Genes: RIMS1, IFT43, RAD51B, HLF, AKAP9, ABI3BP, RGMB

## MODERATE OR SEVERE PROLONGED LYMPHOPENIA IN DIMETHYL FUMARATE-TREATED RELAPSING-REMITTING MS
Genes: MN1, SCFD2, TMEM72, ERVMER34-1, RASL11B, RASSF4

## LIFETIME AVERAGE CIGARETTES PER DAY IN CHRONIC OBSTRUCTIVE PULMONARY DISEASE
Genes: SCFD2, PLCE1, ELMO1, CALN1, HYKK, ASTN2, MSH6

## SERUM OMEGA-3 POLYUNSATURATED FATTY ACID CONCENTRATION IN METABOLIC SYNDROME
Genes: WDR70, MYRF, AHI1, FADS1, FADS2, DSPP

## GUT MICROBIOTA RELATIVE ABUNDANCE (RUMINOCOCCUS, FAMILY ERYSIPELOTRICHACEAE)
Genes: RPS5, ESRRG, FGF12, RPS6KC1, ADGRL2, MECOM, PTGER3

## BARRETTS ESOPHAGUS OR ESOPHAGEAL ADENOCARCINOMA X SEX INTERACTION (2DF TEST)
Genes: CEP72, PRSS55, MGST1, DPYSL2, LMO3, ASZ1, RP1L1, CRTC1

## OBESITY IN ADULT SURVIVORS OF CHILDHOOD CANCER EXPOSED TO CRANIAL RADIATION
Genes: NALF1, BASP1, CDH18, GLRA3, SOX11

## BRAIN IMAGING IN SCHIZOPHRENIA (DORSOLATERAL PREFRONTAL CORTEX INTERACTION)
Genes: TNIK, ROBO2, CTXN3, TRAF3, GPC1, POU3F2, ROBO1, SLC12A2

## BODY MASS INDEX (CHANGE OVER TIME) IN CHRONIC OBSTRUCTIVE PULMONARY DISEASE
Genes: HHAT, JAKMIP2, SLX4IP, CNTN4, KSR2

## WAIST-TO-HIP RATIO ADJUSTED FOR BMI IN INACTIVE INDIVIDUALS
Genes: WARS2, LYPLAL1, COBLL1, ADAMTS9, PAPPA2, GORAB, TBX15, GRB14

## GUT MICROBIOTA RELATIVE ABUNDANCE (UNCLASSIFIED GENUS, ORDER CLOSTRIDIALES)
Genes: LPP, MRPL37, BDKRB2, ALPK1, ANK2, CYB5R5, COL15A1

## MEDICATION USE (ANTI-INFLAMMATORY AND ANTIRHEUMATIC PRODUCTS, NON-STEROIDS)
Genes: TRIM26, SYNPO, LMAN1L, STAT6, MAML3

## NORMALIZED BRAIN VOLUME
Genes: SVIL, KCNIP1, FOXO3, MXI1, BICD1

## TRIGLYCERIDE LEVELS X THIAZIDE OR THIAZIDE-LIKE DIURETICS USE INTERACTION
Genes: GJA4, GJB3, GJB4, MYO16, SMIM12, RAX, GRP, GJB5

## RESPONSE TO LAMOTRIGINE AND VALPROIC ACID IN GENETIC GENERALIZED EPILEPSY
Genes: CLSTN2, MAGI2, LRRTM4, F13A1, CDH6

## VESTIBULAR NEURITIS
Genes: MED30, NR3C2, LMX1A, SLC30A8, ANKRD30A

## LUNG VOLUME
Genes: NCAPG, ADGRG6, IGF2BP2, SKIDA1, PTCH1, EFEMP1, BUB3

## VINCRISTINE-INDUCED PERIPHERAL NEUROPATHY IN ACUTE LYMPHOBLASTIC LEUKEMIA
Genes: CEP72, TMEM215, NDUFAF6, MTNR1B, ETAA1

## ACCELEROMETER-BASED PHYSICAL ACTIVITY MEASUREMENT (AVERAGE ACCELERATION)
Genes: SYT4, ANKRD22, MEF2C, CRHR1, RIT2

## ALZHEIMERS DISEASE (APOE E4 INTERACTION)
Genes: NFIC, IRF6, ZNF12, THSD7A, TMEM106B

## RESPONSE TO ANTIEPILEPTIC MOOD-STABILIZING TREATMENT IN BIPOLAR DISORDER
Genes: DISP1, THSD7A, VAV3, SLC35F3, ABCC1

## INTRACRANIAL, ABDOMINAL AORTIC OR THORACIC AORTIC ANEURYSM (PLEIOTROPY)
Genes: FBN1, ANKRD44, RBBP8, CDKN2B, CDKN2A

## LDL CHOLESTEROL CHANGE IN RESPONSE TO FENOFIBRATE IN STATIN-TREATED T2D
Genes: MRPL12, PEX5L, BICC1, FGF14, FOXP1, PBX4, SNX7, MAU2

## RESPONSE TO INHALED CORTICOSTEROID TREATMENT IN ASTHMA (CHANGE IN FEV1)
Genes: KIAA0825, ELK3, TNKS, MAP3K7, CYSLTR2, SPRY2, ALLC

## COLORECTAL CANCER X FINE PARTICULATE MATTER EXPOSURE LEVELS INTERACTION
Genes: STK10, OR4A5, NRXN1, COBL, HDAC9

## DIASTOLIC BP (LONG-TERM AVERAGE)
Genes: AS3MT, ATP2B1, ULK4, WBP1L, BORCS7

## NON-RESPONSE TO SELECTIVE SEROTONIN REUPTAKE INHIBITORS AND DEPRESSION
Genes: BRINP3, DKK3, TAF1B, MICAL2, DSEL, YWHAQ, CDH19, FSTL4

## ANTIPSYCHOTIC DRUG DOSAGE IN SCHIZOPHRENIA OR SCHIZOAFFECTIVE DISORDER
Genes: RGS6, THRB, PREPL, CAMKMT, SLC3A1, NRG3, STON1

## AMYOTROPHIC LATERAL SCLEROSIS IN C9ORF72 MUTATION POSITIVE INDIVIDUALS
Genes: ASB1, HDAC4, UNC13A, PPP2R2D, CPNE4

## ADVERSE RESPONSE TO CHEMOTHERAPY (NEUTROPENIA/LEUCOPENIA) (PACLITAXEL)
Genes: SIT1, ERGIC1, PRDM1, GAS7, MATN2, LRRC8B

## CLEFT LIP W WO PALATE X MAT PERICONCEPTIONAL VITAMIN USE INTERACTION (PARENT OF ORIGIN EFFECT)
Genes: CREB5, UMAD1, SWT1, KLHL1, TJP3, RSPO3

## RESPONSE TO N-3 LCPUFA SUPPLEMENTATION (CHANGE IN TRIGLYCERIDE LEVELS)
Genes: JADE1, NXPH1, IQCJ-SCHIP1, NELL1, SLIT2

## AGE-RELATED COGNITIVE DECLINE (VISUOSPATIAL SKILL) (SLOPE OF Z-SCORES)
Genes: DPP6, SALL1, CTBP2, CAMK1G, POM121L12

## ASPARTATE AMINOTRANSFERASE LEVELS IN NON-ALCOHOLIC FATTY LIVER DISEASE
Genes: XDH, SP4, OSBPL5, PTPRD, PDE7B, AGAP1

## ADVERSE RESPONSE TO CHEMOTHERAPY (NEUTROPENIA/LEUCOPENIA) (CISPLATIN)
Genes: PTPN5, ZNF236, AGR2, VAV3, SCARA5

## RESPONSE TO PLATINUM-BASED CHEMOTHERAPY IN NON-SMALL-CELL LUNG CANCER
Genes: CMKLR1, NRXN3, CFTR, ALKBH1, ST7, WNT2, SNW1, CDH9


Collection: GWAS Catalog 2025
